Organism: Mus musculus
Source: Enrichr library Allen Brain Atlas
Set type: genes expressed above or below the brain average in a brain structure
Resource: http://www.brain-map.org/

Up-regulated or higher (301):
Fgd3, B3galnt2, Mpzl1, Slc1a6, Pias3, Grm4, Ggcx, Adamts13, Pkp3, Tbx3, Nlrp2, Rnh1, Rab3d, Tmc1, Zfp865, Tmprss15, Itga3, Pdcl, ZNF780B, Dusp5, Prss57, Radil, Ccdc116, Gpr142, Spry4,
Trpc3, Pcsk6, Klk4, Plxdc1, Cyth3, Plekhg2, Cep72, Tmem225, Arhgap31, Bpifc, Zcwpw1, Ltbp2, Nkain4, Ccdc28b, Timp4, Arap1, Reln, Them4, Hif3a, Pax6, Uap1l1, Dkk4, Fem1c, Pkd2l2, Rdh11,
Alpk2, Med1, Prpf38b, Hsd11b1, Hk2, Rnf19b, Pcsk4, KIAA1377, Casq2, Npb, Pogk, Ctbp2, Wdr38, Cherp, Gkn2, Creg1, Hipk2, Dll4, Kit, Polr3k, Tbc1d25, Stk17b, Erbin, Galnt13, Pcdhgc3,
C16ORF95, Itpripl2, Efhb, Or1l8, Ptprz1, Foxp4, Lipn, Tnfsf18, Slc9a3, Il16, Cd300lg, Reg3g, Snrk, Opn3, Pfas, Coro2b, Cdh15, Serpinb7, Hbegf, Cep295nl, Cep76, Tm7sf3, Tmem80, Mybpc1, Ptprm,
Vim, Lgi4, TMEM110-MUSTN1, Ptprr, Plcb3, Aff1, Cdc42ep4, En2, Cryba4, Msh5, Hepacam, LOC100507656, Wnt3, Pbx1, Chd7, Ccdc134, Itgb1bp1, Slc25a18, Slc35c1, Tob2, Pepd, Ints11, Grin2c, Phc2, Gprc5c,
Zfp142, Fshr, Dipk1c, Zik1, Dgkd, Ebf1, Rfx4, ZNF799, Hes3, Dact1, Hoxc9, CCL3L3, Tbpl2, Dck, Oit3, Htr1b, Pigg, CLCA4, Asph, Chn2, CXORF23, Zic2, Commd2, Awat1, Spns3,
Sema4c, Hcn4, Ptpn13, Dnase1, Mmp25, Aph1b, Tmem89, Elf3, Card6, MRGPRX4, Zfp579, Hdac10, Cep120, Mmp24, Slc41a3, Dusp10, Dtymk, Fam107a, Bcar1, Themis, Gbp2, Psd2, Cxcl14, Piwil4, Gpr180,
Ttll5, Catsper1, Cdk1, Hopx, Ntn3, Cbln3, Spesp1, Sec24b, Fgfr4, Homer3, Pde5a, Dcdc5, Btg1, Lrig1, Nat8b-ps, Lcat, Elovl7, Fam117a, Acsbg1, Mpeg1, Incenp, Tubgcp4, Gpr37l1, Metrn, Lhx1,
ZNF567, Lfng, Tmem204, Arhgap5, Slc25a15, B3gnt5, Odf2, Zbtb46, Ptch1, Atp2a3, Paqr6, Mill2, Slc20a2, Fgf7, Prex2, Lmx1a, Appl2, Slc67a2, Stk36, Rps6ka1, Slc22a4, Taok2, Neurod1, Slc4a4, Cdh1,
C3ORF58, Znrf4, Pdp2, Lgr4, Rnase11, Tspan11, Krt84, Mrgprg, Serpina5, Rasa4, Grid2, Nr2c2ap, Pappa2, Fam78b, Dao, Tchhl1, Krt76, Wdr17, Intu, Gpr63, OR1S1, Tjp2, Or4k1, Kitl, Ccl25,
Kcna6, Tfcp2l1, Ogg1, Htr5a, Uxt, Phf7, Acot2, Fuz, Selenon, Chrdl1, Slc35d1, C9ORF85, Tpp2, Frem1, Exph5, Cxcr1, Als2, Kcnn3, Strn3, Nup210l, Arhgef37, Lhpp, KIAA2026, Cnksr3, Astn2,
Clec14a, Fnip2, Gng13, Tex261, Prdm16, Gjb4, Tdrd6, Cbln1, Ntn1, Ablim1, Fam107b, Dap, Eps8l3, Wiz, Hunk, Wfdc5, Gdf10, Pcp2, C12ORF29, A2m, Jup, Calhm2, Zic1, Kcnk1, Mtus1,
Gabrr2

Down-regulated or lower (300):
Comt, Wnt9a, Nckap1l, Grpr, Dbnl, Txnrd2, Tspan10, Tro, Ly6h, Erbb4, Macc1, Abcd1, Nol3, Fblim1, Phf23, Cntnap2, Tbc1d14, Emcn, Slc15a2, Prrc1, Irx3, Rabepk, Armcx1, Asphd2, Fdps,
Slc6a7, Anpep, C14ORF79, Swi5, Rhbdd2, Morc1, Htr2c, Gal3st1, Lmna, Terf1, Magi3, Evl, Rcc1, Drc3, Rrp7a, Yipf4, Akt1, Il4, Cela1, Fam20b, Pcsk1n, Ddi2, Rps6, Rnf180, Pafah1b2,
Lingo1, Eng, Dpcd, Acp2, Nars2, Memo1, Egfl7, Chrm3, Stmn1, Zswim1, Thap4, Pla2g15, Arl6ip1, Lyrm2, Vps37c, Olfm2, Adck5, Ube2h, Cdk4, 4833439L19Rik, Rac3, ZNF483, Alcam, Vsnl1, Anapc4,
Rgs11, Fermt2, KIAA1024L, Mrpl36, Fbxw11, Wdr6, Rexo2, Aurka, Trpc6, Dennd1c, Prkrip1, Cd200, Pdlim7, Myh11, Ezh1, Tuba1b, Wdr47, Dynll1, Gramd1a, Prkacb, Ssh3, Tubg2, Bend5, Ereg, Slc22a17,
Slc1a1, Dcxr, Zfp410, Khk, Thoc3, Pak3, Rps25, Hgsnat, Polr1g, Sulf2, Mc4r, Ptf1a, Plekhb1, Trim63, KIAA0895, Rbp3, Insyn2a, Tbc1d10b, Dync1li1, C10ORF35, Snapc1, Eif3b, Ttc3, Rps8, Hook2,
Rab27b, Tmbim6, Aspdh, Rab6a, Rpl27a, Pecr, Pus10, Exosc2, Pcdh1, Gabra3, Csk, Dnajc13, Cartpt, Fbxo45, Tagap, Hirip3, Utp4, Brox, Sgsm1, Vill, Herc2, Plpp2, Rasgrf2, Col16a1, Pcdh11x,
Med6, Lyl1, Iffo2, Psmd4, Vti1b, Rasgrf1, Uchl1, Fmo1, Tox3, Rpl35, Lime1, Txndc5, Tkt, Arpc1a, Ssx2ip, Cstf2, Tmem53, Agpat4, Cox7a2, Ssbp4, Gstm3, Stk32c, Nrp2, Slc9a1, Rpl8,
Cib2, Nle1, Hnrnpd, Hdac3, Rps3, Lrrc25, Rps21, Bscl2, Nox4, Lmbr1, Megf8, RPS4Y1, Carhsp1, Zdhhc20, Oma1, Nucb2, Nudt15, Matk, Gga2, Rin2, Psma7, C5ORF42, Rps16, Tor1aip2, Flot2,
Usp37, Resp18, Carmil3, Phf12, Ascc2, Fabp5, Cyrib, Farp2, Hsd17b13, Rgs17, Nfx1, Fstl5, Isca1, Apc, Trabd, Rpl6, N4bp2l1, Kif2c, Pld3, Rpl23, Cdkn2c, KIAA1598, Dusp26, Xpo1, Agbl4,
Rpl24, Cog2, Armcx2, Enah, Eif3m, Cyp51, Ddhd1, Ect2, Crtac1, Rps28, Pam, Clta, Cox7a2l, Rps23, Ccdc77, Arl5a, Gpc1, St6galnac5, Tmem179, KIAA0020, Ogfod1, Pou2f2, Gtf3a, Begain, Cwf19l1,
Snu13, Mtif2, Mtmr10, Nol12, Riok2, Rps15, Fto, Pip4k2a, Zfp366, Cbln4, Nsun2, Mest, Ces4a, Slc6a11, Arhgap27, Rogdi, Fmo2, Sugp2, Cpne6, Nol6, Hap1, Ccdc28a, Nrsn1, Robo1, Copb1,
Rps20, Eef1g, Rpl35a, Cav3, Grin3a, Camta1, Rabif, Fam98c, Csnk1e, Frat1, Syngr3, Zdbf2, Rps24, Phka2, Fbxo32, Ppp1r42, Rpl13a, Atg16l2, Ralyl, Nudc, Actl6b, Hectd2, Mns1, Lmbrd1, Cacna1h

Gene set: Pyramus (VIII)
